# acetoacetate-CoA ligase activity

Organism: Aspergillus nidulans FGSC A4
Source: Gene Ontology annotations
Aspect: molecular function
Evidence codes: IBA biological aspect of ancestor; IEA electronic annotation

Catalysis of the reaction: acetoacetate + ATP + CoA = acetoacetyl-CoA + AMP + diphosphate + H+.

Genes annotated directly (3):
- ANIA_01103 (acetoacetate--CoA ligase family protein): enables, IBA; IEA
- ANIA_01482 (acetoacetyl-CoA synthase): enables, IBA; IEA
- ANIA_08105 (uncharacterized protein): enables, IBA

Identifier: GO:0030729
Synonyms: acetoacetyl-CoA synthetase activity
Parent terms: is a CoA-ligase activity
